# 12472567-Table5

Organism: Homo sapiens
Source: Harmonizome dataset GeneSigDB Published Gene Signatures
Set type: PubMedID
Association: gene-PubMedID associations by PubMedID of publication reporting gene signature
Measurement: association by data aggregation

Genes (17):
ADA, ANXA2, CCL21, CCND1, CD5, CD6, CEACAM3, CX3CR1, CXCL9, GPR183, GRN, GZMK, MLLT6, MME, RGS1, RGS2, TCF7

Study: PMID:12472567
Link: http://genesigdb.org/genesigdb/signaturedetail.jsp?signatureId=12472567-Table5
